mucinous cystadenocarcinoma
Danio rerio, Alliance of Genome Resources disease annotations

A cystadenocarcinoma that derives from epithelial cells originating in glandular tissue, with a capsulated structure and mucus-producing cells.

Identifier: DOID:3603
Synonyms: mucinous cystadenocarcinomas; pseudomucinous cystadenocarcinoma
Parent terms: is a cystadenocarcinoma
Evidence codes: IEA electronic annotation

Associated genes (2):
- lhcgr (luteinizing hormone/choriogonadotropin receptor): marker via orthology, IEA based on LHCGR (Hsa)
- sgk1 (serum/glucocorticoid regulated kinase 1): marker via orthology, IEA based on SGK1 (Hsa)
